intestinal epithelial cell differentiation
Homo sapiens, Gene Ontology annotations

The process in which a relatively unspecialized cell acquires specialized features of a columnar/cuboidal epithelial cell of the intestine.

Identifier: GO:0060575
Parent terms: is a columnar/cuboidal epithelial cell differentiation; part of digestive tract development
Child terms with annotated genes: intestinal epithelial cell development (3); intestinal type I enteroendocrine cell differentiation (1); intestinal type L enteroendocrine cell differentiation (1); intestinal type N enteroendocrine cell differentiation (1)
Aspect: biological process
Evidence codes: IDA direct assay; IEA electronic annotation; ISS sequence or structural similarity; TAS traceable author statement

Genes annotated directly (8):
- GATA6 (GATA binding protein 6): acts upstream of or within, IDA PMID:9566909
- PTK6 (protein tyrosine kinase 6): involved in, IEA
- CBFA2T2 (CBFA2/RUNX1 partner transcriptional co-repressor 2): involved in, IEA
- PYY (peptide YY): involved in, TAS PMID:10488139
- NPY (neuropeptide Y): involved in, TAS PMID:10488139
- GATA4 (GATA binding protein 4): acts upstream of or within, IDA PMID:9566909
- CDX2 (caudal type homeobox 2): involved in, ISS; IEA
- GATA5 (GATA binding protein 5): acts upstream of or within, IDA PMID:9566909

Further genes annotated to more specific terms (4):
- ARX (aristaless related homeobox)
- IL6ST (interleukin 6 cytokine family signal transducer)
- SRC (SRC proto-oncogene, non-receptor tyrosine kinase)
- YAP1 (Yes1 associated transcriptional regulator)
